GATA1_MEL cell line_mm9_1
Mus musculus (genes given as human orthologs), Harmonizome dataset ENCODE Transcription Factor Binding Site Profiles

Set type: transcription factor binding site profile
Association: gene-transcription factor binding site profile associations by binding of transcription factor near transcription start site of gene in cell line
Measurement: transcription factor DNA-binding by ChIP-seq

Genes (2165):
MPZ, CCDC88A, HSPA2, DUSP28, MED4, CDKL5, C2CD2L, ARHGEF1, IQCH, ESPN, METTL17, CCDC126, DUSP12, FBXO48, MAGIX, CALHM2, DHX35, AREL1, H1-8, ART4, ABCB8, GID8, DAPP1, GRIPAP1, FADS3,
DIP2B, ANP32A, GNB1, BORCS6, LPCAT2, ENTPD7, CHORDC1, GFOD1, ELOVL1, ATP10D, GPR83, ANKS3, DDX28, GSK3B, LRRC59, CROT, MRE11, HSF2, DGUOK, CWC27, COA8, FTO, CDCA3, FLII, CHMP7,
KHDRBS1, KANK3, CTNNA1, FANCD2, CRY2, KDM8, MEGF8, DNAJB6, BTG2, ARL15, NOPCHAP1, DOK3, CDC45, GORASP2, LIG1, C4orf46, DGKE, MROH8, FAM185A, IL22RA1, BOD1, DUSP5, C10orf88, JTB, CAB39L,
H3C10, AGA, MANBAL, ISG15, CCS, ACHE, ARF5, GTPBP2, MAP4, MAPK7, ISCA1, MEA1, FAM178B, CHAF1A, AURKB, CFAP68, DFFA, MLX, LRCH4, MBD6, KCMF1, PABIR1, MDH2, MOGAT2, NOP53,
DENND1A, H2AC21, SLC71A2, MIMS2, FRA10AC1, ALYREF, AGO1, EIF1AX, KCNH2, CAPN1, CAND2, IARS2, RIDA, EZH2, RADX, DARS1, ENTPD6, ILF3, ANKRD61, JOSD1, CRK, GNG10, HYCC2, HAGH, MLEC,
ALDH3A2, CHTOP, LDLR, KCNQ1, DVL2, DOK2, CPQ, GPX4, CDKN2C, HSPA5, DONSON, ACTR3B, AFG3L2, DDX50, CELF6, HECTD1, MAN2B2, HIRIP3, ABCB10, HES7, CPOX, ELMO2, ADSS1, CA1, ATP5F1B,
GDF9, IL6, FBXO11, CANX, MMS22L, MIR451A, BUB1, G3BP1, GCLC, ARMC8, HNRNPR, ANKRD54, EVI5L, H3C4, ADCY6, GID4, AP3M1, ARRB2, C12orf57, EGR3, GMPS, MOCS1, LYN, IL6R, DNAI1,
DHX9, BRIP1, AASDHPPT, CDADC1, CD3E, MIR9-2, LRWD1, H2AZ2, GATAD2B, EIF4B, MED22, BRCA1, C6orf141, METTL14, IPO13, BLVRB, AACS, LRRC3, CTRL, MIR203A, MCPH1, MIF, CDCA5, CUX1, C1orf159,
HPRT1, MSL3, ICAM2, AMD1, INVS, BLOC1S2, MED19, AHSA1, CAPZA1, AKAP7, KAZALD1, LY6G6F, CCDC12, LRP4, TRIR, LSM6, CYB561, CARHSP1, EXOC2, GPATCH2L, MSI2, DERL3, LCMT1, EIF1, MAPK9,
LDLRAD1, CEBPG, KLHL22, FAAP24, DDIT3, CLCA4, SHLD1, ITGB2, BTD, CRIP2, CDK2AP2, BAG5, MS4A2, ADD3, CYREN, DUS2, MIIP, ABCB6, GTPBP1, CLBA1, HNRNPF, CHD1L, COX7C, DHTKD1, ABCF2,
MRPL16, HEMGN, MEIS1, MAPKAPK2, AMD1P2, DESI1, MIR449C, HNRNPA3, UTP25, BTNL10P, FKTN, COMMD4, CFAP210, GIPR, MRPS18B, COMTD1, RIOX1, CGRRF1, KLHL24, ERMP1, DOCK6, ANO6, HINT1, GRK5, ATG2B,
E2F4, FAM169A, DUS1L, TMEM131L, HDLBP, LMLN, ATP2B4, DSCAML1, GSTM5, CDC14B, DTNB, BMPR1A, EHD3, FBXO5, KDSR, MST1, AZIN1, MTFR1, KIF20B, CCNY, ASB6, FHIP1B, FRRS1, AKR1B1, CTSB,
BLZF1, LBR, FEM1B, CCDC142, CPT2, MAT2B, MRPS33, KCTD5, ATP5MC3, GAMT, METTL6, HIGD2A, ACTA2, TENT5D, FBXO24, MIR142, MRPS30, MAML1, ING5, DUSP19, CDK17, BLTP1, CLTB, HMMR, DUSP18,
HIBADH, CERK, HSPH1, DLEU2, C16orf54, CCDC50, CASKIN2, CFDP1, RTRAF, APPL1, AKR1E2, HBE1, ITFG2, DAZAP2, EIF3A, FHIP2A, GADD45B, DCP1A, MICOS10, FCF1, DIAPH3, IFTAP, MIS12, KIAA0319L, LYSMD1,
FNIP2, BAMBI, MRPS15, DHFR, MRPS16, CEP70, MID1IP1, ACO2, MFSD11, CPSF6, ABI2, DUSP7, ARHGAP21, AK8, CTPS1, CDK5RAP2, ARL13B, CASC3, MRPL58, MARK2, TWNK, GNA13, CPT1A, DDX24, CCNK,
MBNL1, ACVR2A, BBX, FBXO28, CAMK1D, HSP90AA1, GDE1, EMG1, CISD3, DDX41, ADAR, IL9R, CRB3, LRRC46, IL4, H3C6, GNAI3, LDHA, AP4M1, ARHGAP25, ICAM5, CENPH, HSPB9, DCAF5, CCT3,
DRC3, E2F1, KEL, MRPL11, MIER3, DHX30, FADD, GSPT1, CIZ1, CHST11, TIMM29, MFF, H2BC13, ASIC4, ENTREP3, ARPC1A, ERO1A, LTA4H, INSIG1, MAP3K1, ENO1, FOXO1, MRPL21, HACL1, H1-1,
ANKRD33B, ISOC2, FXYD5, HSPA8, KCTD14, MAPK8IP2, CEP55, C3orf80, HMGN5, IFT140, HDGFL2, FOXO4, LAS1L, KDM6B, DHX16, SGF29, H4C1, HOXC10, GRIA4, IFT122, KIAA1143, MIR141, APEX2, GALK2, FRAT2,
HNMT, DCAF11, IRAK4, GIT2, ATP1A1, ISG20, GCLM, AGPS, FPGS, DENND4A, FBXL17, MPP2, MCCC2, ESYT2, ALPK1, MAGEB3, CDCA7, DCUN1D3, ABL1, MIR195, CSGALNACT2, MCRS1, ETV6, CCNC, CERS5,
ENDOD1, MPZL1, KLHL10, CASP9, CCT5, AGPAT5, MRPL35, DPF3, GSK3A, BCAT2, CPEB3, KAT7, HDAC7, GFPT1, MOB4, MBTD1, ITM2A, BCL3, ID1, MLLT11, LRRC8C, EVI5, CNDP2, DROSHA, MAPK6,
CDAN1, MKS1, MRPL9, ATG10, CLPTM1, ARHGAP33, MGST2, ABI1, LEPROT, ICAM4, CCDC15, BACC1, NIPSNAP2, MRPL39, INTS2, BKGD, DSCC1, KIF3B, LMBR1L, ARL5C, FZD5, HEATR5A, DDOST, ARMC6, EMC3,
MBD4, DDX23, GSTCD, FOXRED1, EFTUD2, ASXL2, DGAT2, KIF23, DENND5A, FBXO33, GPN3, APOO, EIF4A3, EIF2B4, BCLAF1, MIR205, ACOX3, GAA, PRXL2C, GPD1, APMAP, BRIX1, ACIN1, DES, DOLPP1,
AP2M1, INO80C, CTCF, FAM184A, KDM1B, EXO5, MRPS31, H2AC13, LZTR1, IKZF1, CHM, RESF1, ATAT1, ARF3, FIRRM, APBA1, ATR, KAT6B, BCAS3, EXOC1, ADK, FEN1, ANAPC13, DDX1, HBP1,
MECP2, BTBD19, GGN, CASP7, DDX39A, EIF4ENIF1, H2AC12, ADGRG7, COX16, EIF4A1, C9orf40, MRPL1, ESPNL, HAVCR2, C5orf34, GAS2L1, H2AZ1, CDC27, FAF2, DNAJC13, CNOT4, ADD1, VSIR, CCR2, MRPL22,
GNA15, H2AC15, ATG4D, ARMC1, INAVA, IZUMO1, GAL3ST2, AP2A1, HSD17B11, LIPA, CLCA2, KBTBD8, FDFT1, ARID5B, ARPC4, DR1, COX6A1, DGAT1, BET1, CEP72, CDPF1, ATXN7L3, DAAM1, MISO1, CCDC85B,
KDM4D, GFRA4, LIF, CORO1C, CDCA2, GET4, TMEM94, DKC1, CNR2, HNRNPA2B1, ARMC7, FAM227B, ERMAP, HSPA9, IGFBP4, CRELD2, EXOC7, EIF3C, COX14, DELE1, LRRFIP2, HIPK2, GOLT1B, GRK4, COPS4,
DNAJC3, GDPD5, CREG1, MRPL41, CAMKMT, CNOT6, ING1, ADAMTS6, CDC6, ADGRE4P, DYM, GBF1, GGNBP2, KHSRP, XTBD1, GOLGA7, LNPEP, FBXL15, CTBP1, BCDIN3D, KLHL7, ATP5MC1, KLRA1P, MTF2, AP2B1,
PIMREG, EPM2AIP1, HNRNPAB, HCFC1, MAPK3, MRPL4, LYRM7, LYL1, DNLZ, FHDC1, ELAPOR1, ANAPC11, MYORG, DOHH, ARMCX2, CCAR2, ELOVL5, EIF4E, APBB1IP, DHRS7B, MIR20A, EPOR, DDX3X, EIF3I, GATAD2A,
DNAJB11, KCTD11, ABHD4, ATP2C1, MMP19, LAPTM5, ACTN3, DPYSL2, ALG6, FTSJ3, DNAJA1, LTC4S, LGALS3BP, KBTBD3, CWC25, DHDH, GARIN5A, BTN1A1, FLCN, DDX5, ING4, MPHOSPH6, GINS1, HRCT1, MAN2A1,
KIDINS220, MIR5100, ADAT3, DPY30, CFAP57, MAPRE3, CCDC117, GADD45G, H3C2, MATR3, LIPH, IDH1, FCER2, H2BP2, GLT8D1, GSDMA, ADPGK, GPKOW, MAX, BRMS1, ITGA2B, CDK10, DKKL1, KLF10, ARPC2,
ATG2A, PUM3, DHX38, JMY, CYB5R3, ITGB3, H4C8, GPCPD1, ANAPC5, MON1A, MTA3, CASP2, CHAC2, HADH, CSF2RBP1, CRLF3, HLA-G, IPO4, ADAMTS3, C1orf146, MALSU1, BRCA2, ACP5, ABCF3, BEX4,
MAP1LC3B, CD47, DNAAF9, MOV10, CABP1, C20orf173, CHKB, DDX39B, AAGAB, IGHMBP2, MBD3, GCFC2, ATPAF2, MIR486-1, COPS2, DNAAF5, KCNJ10, ERGIC3, AQP1, CTNS, C17orf58, IL1B, DEPDC1B, ICMT, MTFP1,
HACD3, GPX1, MNT, DTWD2, FAM20B, CYB5D1, GJC2, BLM, BOLA1, ITGB7, CITED2, CUEDC1, KIF15, GRN, ASB1, ARID5A, CEP350, ITSN2, DDX19A, GTF2B, ASF1A, KHDC4, G6PC3, CD226, MRPS18C,
GPALPP1, ARHGEF25, ESYT1, FAM234B, ACOD1, C1orf35, ACOT8, INF2, AHSA2P, BMF, GTPBP8, MIR19A, ELF4, CYP51A1, C1orf21, FLT3LG, MRPL34, ELL2, MGAT4B, GPS2, DERL1, COX11, ALDH9A1, METTL18, CXCL10,
CFAP276, ATF3, ABHD15, DTX3, HERPUD1, AGFG1, BACH1, CTDSPL2, BTF3L4, HDAC6, GPR157, LRP6, DMKN, ENOPH1, GIN1, EAF1, DDIAS, HASPIN, MAP2K7, FYB1, ARHGAP1, C1QTNF1, KRABD3, LMAN2, MSH3,
ACTRT3, MPP1, CX3CL1, ASB17, ELOVL3, ALDH5A1, ABHD8, EBP, ATP6V1G2, LYRM4, ELP5, CAMSAP2, IFI30, YJU2, MFAP1, C1QBP, AP1M2, CELA1, DPP9, FAM219A, EHF, FLVCR1, KBTBD7, BAHD1, FGFBP3,
MSANTD1, MIR132, ANKMY2, CLTC, MAML3, KHK, DZANK1, GUCD1, MRPL17, GTF2F2, DNAJA4, CEP164, MPC2, BFAR, MED13L, CD44, ARL4A, GRAP2, HMGCS2, CRYBA4, KLHDC3, ABCC4, ASXL1, FARSA, ATP11C,
COX7A1, LGALS4, GNA12, HIPK3, MRPL55, FIGNL1, MTARC2, LMNB1, BSDC1, DEGS1, B9D2, MTERF3, ARSA, CERS4, MRPS23, CETN3, MRPL2, BAZ1B, CUL4B, LIX1L, HMBS, GSTA3, HMBOX1, FBXL19, MRPS22,
MINPP1, CRYZL1, DSTYK, IL1R2, MMADHC, HDHD2, BANP, COA4, CAPN7, CHCHD5, ATP5PB, ADSS2, CDK13, ATP5IF1, MCM3AP, FMC1, IL20RA, CKS2, KIAA0930, LONP2, CLIC1, MED1, AGTR1, ATG101, CMC1,
COG3, DUSP10, EMC9, EPB41, C2CD3, AGGF1, EIF2AK1, COG6, MRPL43, MATCAP1, MIR17HG, CEP120, ATL2, MAPK14, CCNA2, ATPSCKMT, FAHD1, HDAC5, LAMTOR1, EEF1A1, BOD1L1, KAT2A, AQP3, MRPS17, ANXA7,
CDC42EP4, ITGA5, DCAF7, FGF2, QTGAL, FAAH, GLUL, CNTROB, CD200R1L, BAP1, DHX8, BSG, KATNB1, CAMTA1, ATXN7L2, INKA1, MRPL44, CHMP6, MAP3K3, BZW2, HSBP1, ADORA2B, MOB3B, HELB, FARSB,
GFI1B, CORO1A, DGCR8, MIPOL1, LRRC20, CHCHD3, KIF2C, KAT8, CPEB4, MMD, CSNK1G2, CKS1B, DNAJA3, FANCE, FAIM, RIMOC1, LLGL1, ATF6, DCPS, BTBD7, CIC, CCDC120, ABCC5, CSF2RB, EIF4EBP1,
H2BC6, AHNAK, EIF2AK3, ATP13A3, CBX8, LPXN, MAP2K4, FANCC, C5orf52, CCM2, IMPDH2, F2R, BRMS1L, VMA22, GGA3, KLC4, ESPL1, ITPKA, GTF3C2, BRWD3, ACTN4, EML2, MRPL12, FDXACB1, MRPL51,
HNRNPL, ESRRA, INTS7, GOT1, DCAF15, ALG9, INAFM1, C8orf76, HUWE1, IMMT, IL27RA, EIF4G2, KDM3A, ACSL4, FAM149B1, H2BC3, METAP2, H2BC14, ARID1A, LMO2, CPXM1, MFN1, LONRF1, FIZ1, MRC1,
ARPC5L, GGA1, CCDC191, LRRC49, DNAJB3P, BTC, APEX1, RAB5IF, CMTM5, CMAS, BPNT2, KAT5, ANKRD13A, HNRNPH3, ECHDC1, FAM227A, G3BP2, EIF3B, LPIN2, MRPL52, CARF, CIAO2A, SLC61A1, CYB561D1, HNRNPLL,
FGFR3, MGARP, BIRC2, LACTB, BLOC1S3, ADPRM, CNST, A3GALT2, HIC1, EXOSC5, ERP44, LRTM2, DTNBP1, HYCC1, CAPN10, H2BC21, MMP27, EIF3F, HECA, ALDH8A1, DRC7, ADAM17, GEMIN8, CCDC85C, AHCTF1,
KANSL3, VIRMA, CEACAM18, HAUS7, HBG2, EPC1, SLC60A1, B4GALT3, ICAM1, ALDH18A1, ENO2, HIPK1, LEFTY1, VPS26C, FAM216A, ANKFY1, ATP8A1, ASPSCR1, EMC7, HLF, DNAJC8, CSTF3, LRRC1, NCBP3, AAR2,
LYRM1, ODAD3, BTK, ITM2B, CISH, COQ10B, IFT172, GOLIM4, GGTA1P, LGALS8, TLNRD1, H4C14, COPS3, SOFU1, LSM5, MAEA, DERL2, CACTIN, GGCT, ALS2, LRRC75A, DHX37, KCNK5, ABHD2, BORCS7,
DNAJC19, KCTD18, GHITM, DOCK2, CNPY3, ATP9B, LAPTM4A, APTX, HNRNPDL, HDGF, DENND10, GPR179, MARS2, MLH1, LCP2, GRK2, BCL2L13, AMHR2, H3C3, HNRNPH2, GFAP, DNTTIP2, KLHL6, MRPL47, F2,
CAT, ERGIC2, DDX3Y, MED17, TAFA3, CD46, GAN, BBIP1, DDX20, ETFB, MCM6, DNAJC30, DDX54, EPB42, BTBD8, BBS9, CNOT10, ERN1, ACAA1, B3GNT9, IL11RA, CPA1, CDK20, CCDC137, HAUS4,
LIN37, ARHGDIB, AGPAT1, RELCH, C1orf116, ATF7, ELF1, ARID3A, H1-6, FBRSL1, CNOT6L, AAAS, EZR, ARHGEF40, CENPU, MRNIP, CKAP2, ARRDC3, ISCA2, FBP2, TIMCC, ATOX1, ITPK1, CCDC61, GMFB,
JAK2, LRRC8D, DCP1B, KEAP1, DENND3, ETFDH, CMIP, HNRNPA0, BORCS5, ATXN7, TASOR, DBNL, DLX1, CDKAL1, H4C6, DSTN, GSTM4, DCTN6, CCDC146, GTF3A, M6PR, LYPD8, COQ8A, FBXO42, AKAP13,
CLCC1, GLO1, C15orf62, MFSD2B, MIR200C, EWSR1, MTNAP1, APPL2, LARP1B, ACTR1A, ARL6IP1, CUEDC2, MEF2D, INCENP, GLRX3, GSTK1, ABCG4, H3C1, FOXA3, LRRN3, BUB3, AVPI1, ACTR2, CDH24, DCAF13,
GOLGA5, DEPTOR, GSKIP, AGRN, CCDC186, CCDC86, HSPE1, CHCHD1, GM2A, GRSF1, MED18, GSR, APEH, EPRS1, LMBRD1, COMMD9, BCLAF3, GTSE1, GRK6, GTPBP4, HILPDA, AGBL5, CCT4, CAP2, CDCA4,
LGMN, ANG, MRPL20, IBTK, MRPL14, B2M, FAM187A, CABIN1, IMP4, GNA11, LRRC41, HDDC3, BTNL9, CARMIL3, MED26, MAP2K6, CROCC, CTC1, ALG13, CCNE2, ALDH4A1, BAZ1A, ARL16, CIAO1, LMNA,
EBNA1BP2, CUL5, MPLKIP, CBL, KMT2E, AMMECR1L, CA6, AKAP8, CALM3, IFT27, H2BC15, ANP32E, HYAL3, HACL2, COLEC11, MPI, CRLF2, GMPPB, ARAP3, ATP7B, CEP57, IVD, ARK2N, ACAA2, NOCT,
CSRP1, ANKRD44, ALDH1B1, ITPR3, C19orf81, CUTC, SELENOI, CNBD2, LSM7, HSF5, CNOT3, CRYZ, KRCC1, EML3, GYPA, C5orf22, FPGT, DEPDC1, CTDSP2, ARNT, MED6, CCR3, KICS2, DNPEP, BCS1L,
RETREG3, H2BC7, AGFG2, DCTN5, KDM2B, SPMIP4, ME2, KLF5, GLRX5, ANLN, CXXC1, BCKDHA, JADE1, FGF1, DCTN1, MRPL38, MIR760, BLOC1S5, MMP14, GEMIN2, CYB5R4, UQCC4, HLA-DMB, KYAT3, IL40,
IL6ST, CAMKK1, CLEC10A, AQP2, ARMCX5, COX15, ANKRD27, MAF1, FBL, LASP1, CDC40, DDX46, DDB1, TEDC2, ERCC6L2, CTSC, HYOU1, MRPS14, MLLT3, MAT2A, MSH6, METTL16, BARD1, GCC2, RIPOR1,
CABLES2, CSF2, DNM2, MLST8, PIERCE2, DGKZ, ATAD5, AP3M2, IFRD2, CLSPN, AAMDC, GCC1, CLK4, CLDN25, MED25, CCDC87, KCNN4, COX7A2, DLGAP5, AIRN, FBXW11, LACTB2, FBXO46, VCF1, EXOSC9,
CSK, ASIC1, AZI2, ERG28, ECD, CHPF, GMNN, ATF4, ITPA, CAB39, FAM156A, ASGR1, COPS8, MRTFA, KDM6A, EHBP1L1, GPX3, DNAJB12, MGAT5, ALG12, GMFG, IRS2, CLN8, MCL1, KDM5D,
MED13, CLPTM1L, DENND2D, LMAN2L, MRPL53, AKT1, DHRS7, AP4E1, MCRIP2, MIR146B, DENND4B, GORASP1, CDK5RAP3, CLCN4, AIF1L, MAP3K10, EML6, ATP2A3, ASCC2, APLF, AKT2, MEPCE, GYPC, IFNGR2, MAD2L1,
CETN2, MAP3K6, CDV3, CTSZ, LMF2, CDC26, CDC42SE1, GNAT2, LIN54, GABPB2, INO80E, CHCHD2, IRF9, BTBD16, APIP, LY6D, CHFR, EIF5A, MIR92A1, LGALS7, MIOS, MAGOHB, MLANA, FNIP1, CLDN14,
IL4I1, CDC42EP1, CBFA2T3, MRI1, MIDN, MBOAT7, CHEK2, ALDH3A1, ALDOA, HES1, BMERB1, CUL3, HJURP, KIFC3, FOS, IRGM, GPR55, AKIRIN1, FLI1, C1orf52, MNS1, CREB3L1, CHD1, CALML3, CEP95,
CYTH2, DPAGT1, CACYBP, MIR193B, DDX56, INKA2, BBC3, GBP3, HINT3, ALKBH8, MAP2K2, ANKRD49, FAM91A1, BRD7, APLP2, CIMAP2, ARV1, CDIPT, CENPM, IFT46, ZSWIM9, ACCS, HSD17B12, ATRAID, GSS,
CHCHD7, HGS, DNAAF19, MARVELD3, FIBP, MINDY1, FURIN, MMAB, CS, MOSPD3, PSME3IP1, MBD1, ESR1, ATF5, FMO5, IGSF8, DNAJB1, IFITM2, MICOS13, CAPZA2, ARSG, EIF3E, KATNAL1, DISP2, C1orf54,
UQCC6, MGST3, B3GALNT2, DRAM1, FABP1, DAZAP1, CLCN3, CDC14A, MAPKAPK3, METTL3, DCAF8, DOCK8, LZTS2, ABT1, CYP17A1, KLHDC10, BMAL1, ACP2, ESCO2, H2BC12, EP300, MOB3C, IL5RA, GLTPD2, MGAT1,
IVNS1ABP, BORA, MEGF9, LTN1, CACNB3, CACUL1, GPR108, CLDN7, MIR18A, ALG8, LPCAT3, H2AC20, CLHC1, CAMLG, ATP1B2, APOBEC3B, MRPS7, HOXD8, ATP6V0A1, INTS9, DOP1B, EEF1G, HNRNPUL2, E2F8, HACD4,
LFNG, FLT4, MAP1S, ATE1, ANKRD36, C12orf71, DCTN2, CHURC1, MRGPRE, LRTOMT, KNTC1, MPDU1, B3GNT3, KLHDC4, DNAJC14, EPG5, ELP6, AMER1, EFL1, MAN1B1, INTS6L, CTSD, MPPE1, CYP2B6, ASL,
ARMC5, ATP5MG, ATF1, CELF3, CCNT1, CCDC9B, MICAL1, LIMA1, CDKN2AIP, FECH, CIT, ABCB4, HECTD3, HAUS3, AP2S1, EXOC3L1, HEBP1, FN3K, CUL4A, GPRASP1, ANKRA2, CHD9, CELA3B, GABARAPL1, EDEM3,
IBA57, DAG1, LUC7L, GGACT, CLEC4E, ATP8B3, MIR22HG, KCTD9, MPND, CR1L, CITED4, IGFN1, MPZL2, KCTD7, EXOSC6, DHRS4, MICALL1, CYP4X1, EXOSC2, CLRN2, ANKRD55, DORIP1, FAM89B, IL13, FCGR1A,
IFNGR1, MORF4L1, ITFG1, MINDY2, ID2, AGAP3, HNRNPA1, ASAP1, LUC7L2, YJU2B, CCND2, FEM1A, MACIR, CARS1, DTYMK, CTSE, MAP3K14, KLHL17, GAPDH, MGAT2, MTF1, CLUH, MESD, GDAP2, LGR5,
ACBD4, HSPBP1, RIPOR3, CD55, H1-5, HMG20B, DPH1, MFSD8, ERP29, GK5, LSM3, FARS2, ACSS1, EPB41L1, IRF7, ELP2, HSCB, ACP6, KLHL8, CASP8, BECN1, IFT22, CTDNEP1, HIVEP1, GNPTAB,
CRCP, MIR17, DDHD1, AP1M1, IRGQ, ANKRD40, HDAC10, MKKS, CEP63, KRI1, CALM1, C3AR1, MARCHF6, CLCN6, TENT5A, MFGE8, GBE1, AFF3, C11orf91, BRF1, GLA, ARFIP2, ASCC1, CCND3, DUSP3,
CCNG2, LCK, DIAPH1, HEXIM2, CCT6B, CINP, KCNQ1OT1, CBY1, FAM76B, BNIP3L, MEX3B, GP1BA, MIEF2, ARRB1, BAHCC1, CLCA1, ALOXE3, FAM117B, CWC15, EBAG9, ATOSA, ISYNA1, KCNK6, EMC2, GOT1L1,
DLL4, CENPO, CMTM6, TEDC1, ITSN1, LMTK2, LAMC1, ID3, EVA1C, ASF1B, AGO2, KAT14, AMFR, MRPL33, GTF2H2, BLOC1S4, DTWD1, AQP8, EIF5B, MIS18BP1, IKBKG, GEM, MKLN1, BABAM2, TMT1A,
DTL, CNIH1, GOLPH3, MIR212, MCUR1, CIPC, FERMT3, ING3, FDXR, C1S, ANKRD46, FUBP3, LARS2, BRPF1, ETF1, KPNA1, CPNE7, GPD2, GOLGA7B, HSPA13, DEDD, MAN2A2, BCCIP, AXIN1, MORN1,
FKBP1A, MMAA, HCFC1R1, KPNB1, GABARAP, MRPL36, KLHL15, MPHOSPH8, CBX5, FOXJ2, USF3, KGD4, CBX3, HSD17B7, INPP4A, GPX2, ATM, ADM2, EFHD2, IQCE, CEP89, INTS12, HYPK, GTF2E2, HNRNPH1,
HMGB1, MAP3K2, CAD, GADD45A, FAR1, AKAP8L, EIF3D, APH1A, CALM2, ALG2, ASPDH, FBXO3, GATA1, GAB3, ARHGAP26, CENPA, HPS5, LILRB3, CD274, FAM3A, CORO2A, FUNDC2, FNTB, ARHGAP15, ERAP1,
HIKESHI, FGD3, CENPC, FCHO2, EMC10, ANAPC15, FSCB, ILRUN, ITPRIP, GET3, MON1B, MBLAC2, GP5, LRRIQ3, FBXL20, FRYL, C14orf119, ETNK2, DDIT4, C21orf91, SACK1G, CEP295, DENND6B, MADD, CDC42,
CHRNA9, MINK1, RACK1, ACKR1, AVEN, MRPS12, FAM76A, CARM1, EAPP, G2E3, GRIN2D, KLF1, LIPE, H1-4, DCK, MDP1, CPAP, MED14, AIFM2, CNNM4, KPNA6, MKI67, ANAPC16, FGF19, CCNI,
CLSTN3, H4C3, HIF1A, ACTR8, KISS1R, CREBBP, HERC1, ANXA2, COMMD1, AFTPH, CCDC63, ATG4C, RUMY1, FRS2, FRMD5, MSH5, CEP76, GART, GOSR2, LENG1, MIR144, ADCK1, DUSP2, ALPK3, CFAP20,
FASN, GDF3, CIART, C2orf76, EIF1B, ANKRD17, ACAD8, HMGN1, GPR146, KATNAL2, CARNMT1, APOOL, MAFK, C22orf23, LRP10, CNOT8, ISCU, CST7, KATNA1, CYB5B, AMPD2, ATP6V1C1, DPP8, APOA1, DPH5,
COASY, KLF7, ARTN, PHETA2, ATP6V1F, MORF4L2, BAG3, IQGAP1, ENKUR, EMSY, DAD1, DUSP6, CCT2, GLS, MOB2, CRAMP1, HELQ, C1orf162, COQ2, HFE, KIF11, CDK19, LRRC39, ARL2, ACYP1,
CLEC12A, CCPG1, GDPD1, ABLIM3, LSM4, ATP6V0C, DEDD2, ARHGEF12, IRF1, MRPL10, FANCF, HPF1, IFIT2, HK2, CDK12, CPSF1, FXN, GSE1, CDKN1B, KBTBD13, DUS3L, AOX1, AKR1A1, ARID4A, ECI2,
SANBR, CHD8, CALR, LYST, DCAF6, C11orf42, CAPN2, CFLAR, RMC1, ANKRD9, MED11, CCDC18, CFAP119, CHID1, CYB5D2, HNRNPC, GOLPH3L, IFRD1, H2AC7, IFT20, CCNE1, C1QTNF2, KRR1, DNAJB2, ACSL5,
C19orf38, CSRNP1, HIF1AN, GTF2H1, CCRL2, MCM7, MARS1, PALS1, HBB, ABCD3, GMDS, H4C16, FBXO21, MBNL3, CHIC2
